MHY553
Homo sapiens, Probes & Drugs

Targets (9):
- NPC1 (NPC intracellular cholesterol transporter 1): biochemical pActivity 5.55
- RAB9A (RAB9A, member RAS oncogene family): biochemical pActivity 5.4
- RORC (RAR related orphan receptor C): biochemical pActivity 4.5
- GUSB (glucuronidase beta): biochemical pActivity 4.71
- PPO2: biochemical pActivity 6.17
- KDM4E (lysine demethylase 4E): biochemical pActivity 4.6
- MAPT (microtubule associated protein tau): biochemical pActivity 4.5
- PHKA2 (phosphorylase kinase regulatory subunit alpha 2): biochemical pActivity 4.45
- NPSR1 (neuropeptide S receptor 1): biochemical pActivity 4.9
